Organism: Homo sapiens
Source: ChEA3 tissue library, endocrine glands
Content: genes co-expressed with the factor in samples of this tissue

Co-expressed genes (300):
TAC3, MTCO1P19, FAM133CP, REG4, AL049758.2, RP1-39G22.4, TRIM15, RP11-760D2.10, TRIM60P14, SNRPCP10, RP4-730K3.3, DYNLL1P1, RCC2P8, RS1, DASS-312M4.10, OR4C4P, CTC-518B2.8, RP11-546B8.3, RPSAP40, C8orf89, RP4-675G8.3, NDUFS5P5, RP11-757G14.3, GAPDHP45, ZNF491,
RP4-604A21.1, CYMP, RP1-66C13.4, OR7E24, RP1-232L24.2, MYO1A, FKBP6, KATNBL1P6, GAST, MPRIPP1, CFAP65, BLOC1S2P1, RP11-1082L8.1, AE000660.4, SNRPCP9, KCTD9P4, KNOP1P5, RP11-807H22.5, KHDC1P1, OR7D1P, RP11-325E14.2, MORF4L2P1, OR7C1, SPINT4, MTND5P8,
RP11-169K19.1, RP11-718L23.1, RPL19P11, RP11-211A18.1, CH17-262O2.1, RPL12P17, MTND2P24, OR7E128P, OR52P1, RP11-230C9.1, TMEM31, CGB2, LA16C-60G3.6, RP11-1042B17.1, AC018696.1, UFSP1, H2BP6, TMEM81, HNRNPCP9, HSPD1P16, SATL1, AC159540.14, SRSF12, RP11-1267H10.2, SPRR2B,
MAGEC1, RP11-309P22.1, EIF2S3B, NOP56P1, RPL12P35, ATP5MC2P3, MTND4P10, KIAA1586, SLC25A6P2, CDK2AP2P1, HAUS6P1, MRPL30P1, HS6ST1P1, RP11-147K6.2, MPPED1, AKR1B10P2, ANP32CP, RP11-586K12.13, AC114812.5, MTND5P29, RPL12P21, HMGB1P31, NUTF2P6, HMGN1P18, RP4-614C10.3,
NCCRP1, HBZP1, MRPL53P1, ZNF763, ZNF354A, RPL23AP38, YY2, RPL7L1P10, CEMP1, MAGEB3, RP11-366M4.11, RPL21P110, SESN1, PARS2, SLC25A5P2, RP11-454P7.3, DBIL5P, ZNF565, SLC25A5P8, RP11-12A20.7, AC243734.1, AGTR2, RPS2P2, RP11-1084A12.1, RP11-574M7.1,
HROB, SRP72P1, RP1-182O16.2, CCDC152, SHISA3, LEFTY2, AC092580.1, FAR2P4, TPMTP1, THAP12P9, STK24P1, GZMM, COX5BP6, KLK9, DHDH, MTND2P38, BTF3P12, FKBP9P1, GDI2P1, OR7E117P, AHRR, PNMA5, AC005262.4, RP11-452G18.1, GGACT,
FBXL9P, MOCS1, RP3-375P9.2, DUXA, FABP1, ALPG, WRAP73, DNAJC19P1, TNPO1P3, KRT8P20, CLYBL, GNRH2, CA9, AP000357.4, TMEM186, RP11-713C19.2, RP11-466F5.4, MTND2P8, AWAT2, FAM86HP, CH17-264B6.4, GATA4, PSORS1C2, BCL6B, ZNF34,
CNN2P6, GOLGA8H, SRSF10, CEACAM3, RAB39B, NUS1P1, RP13-228J13.5, PIMREG, ZNF778, PRSS55, SLX4IP, SLITRK3, FANCE, SP6, FRMD8, FDPSP4, TIMCCP1, GPR37, RP11-763B22.7, ZNF25, SNAPC2, TSHZ1, ITLN1, KLK6, PHF5A,
SMYD5, DKKL1, RPS5P7, RAB9B, GLULP4, AIFM2, MCAT, ARGFXP1, FBXO22, TOP3BP1, NPM1P19, TTF2, BTD, FAM90A1, MEIS3P2, PLAC8L1, NTS, SLC1A7, ST7L, DUSP8P5, RP11-603J24.7, CTD-3214H19.12, SLC25A6P5, CTC-359D24.3, RP11-571F15.2,
PDPN, PLA2G5, JRKL, GATB, GTF2B, RP11-475I24.1, SUPT16HP1, DNAJC19P9, RP11-416L21.2, C1GALT1P2, MTCH2, TYRP1, ST3GAL3, AC011043.2, AC011841.1, FAM120B, CLEC4D, CALM2P4, TSPAN6, LIPT2, MTND5P7, CST2, MTND5P6, EIF4BP3, SLC6A5,
TPRA1, OR4F13P, TMCC1, RP3-354N19.3, DDIT3, ZNF324, RP11-532L16.1, ZDHHC9, GRAMD4P7, TUBAP1, P2RY14, SNRPCP2, RP11-927P21.5, CASTOR2, RP11-475I24.9, ZNF697, MTND4LP5, ZBED8L, AC006538.4, GAGE12J, RP11-266I3.1, LSG1, HBE1, MTCO1P24, ZC2HC1A,
FAT3, ZNF284, RNF113A, NOTUM, GPC2, RP1-190J20.2, PLAAT5, RP11-398J16.1, SIGMAR1, RP11-203I2.2, SNRPEP2, ZNF620, PHAF1, BMS1P15, KCNMB3, RPL21P3, RNMT, GHC-210E9.2, RP1-146I3.1, TMEM179B, RPL34P1, COL20A1, GAPDHP69, OR11A1, FICD

Transcription factor: ZNF230 (zinc finger protein 230)
